Gene list: Interferon regulatory factor DNA-binding domain
Species: Homo sapiens
Database: Harmonizome dataset InterPro Predicted Protein Domain Annotations
Link: https://www.ebi.ac.uk/interpro/entry/IPR001346
Set type: protein domain
Association: protein-protein domain associations by sequence similarity to domain signatures
Measurement: association by computational motif search

Genes (9):
- IRF1 (interferon regulatory factor 1)
- IRF2 (interferon regulatory factor 2)
- IRF3 (interferon regulatory factor 3)
- IRF4 (interferon regulatory factor 4)
- IRF5 (interferon regulatory factor 5)
- IRF6 (interferon regulatory factor 6)
- IRF7 (interferon regulatory factor 7)
- IRF8 (interferon regulatory factor 8)
- IRF9 (interferon regulatory factor 9)
